microRNA: mmu-miR-21
Species: Mus musculus
Database: miRecords validated targets

Validated targets (9):
- Reck (reversion-inducing-cysteine-rich protein with kazal motifs): PMID 18556655
- Btg2 (BTG anti-proliferation factor 2): PMID 20432256
- Spry1 (sprouty RTK signaling antagonist 1): PMID 19043405
- Bcl2l11 (BCL2 like 11): PMID 21911815
- Pten (phosphatase and tensin homolog): PMID 19147652
- Pdcd4 (programmed cell death 4): PMID 19748927
- Tgfbi (transforming growth factor, beta induced): PMID 21494432
- Peli1 (pellino 1): PMID 20167875
- Spry2 (sprouty RTK signaling antagonist 2): PMID 18508928
